TOLONIUM CHLORIDE
Homo sapiens, Harmonizome dataset DGIdb Drug Targets 2026

Link: https://dgidb.org/results?searchType=drug&searchTerms=TOLONIUM CHLORIDE
Set type: drug
Association: protein-drug associations by data aggregation and curation
Measurement: association by data aggregation

Genes (18):
- CBFB (core-binding factor subunit beta)
- RUNX1 (RUNX family transcription factor 1)
- RACGAP1 (Rac GTPase activating protein 1)
- ATM (ATM serine/threonine kinase)
- BLM (BLM RecQ like helicase)
- THRB (thyroid hormone receptor beta)
- RECQL (RecQ like helicase)
- POLB (DNA polymerase beta)
- FEN1 (flap structure-specific endonuclease 1)
- POLI (DNA polymerase iota)
- ATXN2 (ataxin 2)
- KDM4E (lysine demethylase 4E)
- ATAD5 (ATPase family AAA domain containing 5)
- BAZ2B (bromodomain adjacent to zinc finger domain 2B)
- IDH1 (isocitrate dehydrogenase (NADP(+)) 1)
- MAPT (microtubule associated protein tau)
- NFE2L2 (NFE2 like bZIP transcription factor 2)
- AR (androgen receptor)
